Transcription factor: SNAI1 (snail family transcriptional repressor 1)
Species: Homo sapiens
Database: ChEA3, ARCHS4 co-expression library
Content: the 300 genes whose expression follows the factor's most closely across public RNA-seq samples

Co-expressed genes (300):
GADD45B, OMP, ATOH7, PTPN1, GDF15, ZNF703, CEBPB, SNAI1P1, SOCS3, IER5L, ZSCAN4, METTL21A, FTH1, MEDAG, HMOX1, PRAMEF12, PRAMEF10, SEMA6B, PRAMEF5, CRIP1P3, PRAMEF25, PRAMEF14, RFPL4A, PRAMEF20, TNFSF9,
PRAMEF2, PRAMEF28P, VASN, PRAMEF33, DUXA, ZSCAN5B, PRAMEF8, TPRX2, PRAMEF36P, PRAMEF13, PDGFRB, TRIM53AP, PLAUR, MBD3L3, PRAMEF11, PRAMEF15, PRAMEF7, KDM4E, PHLDA2, ZSCAN5C, RFPL4AL1, TRIM43B, TRIM43, MBD3L2, PRAMEF9,
ADM, IER3, GEM, SSU72L5, SSU72L4, TRIM49C, RFPL4B, FAM90A28P, TRIM53CP, PRAMEF6, SSU72L2, SERTAD1, FOSL2, PRAMEF19, TRIP10, PRAMEF22, CTSL, ACOD1, FUT8, TRIM49, KRT18P16, MFSD2A, PRAMEF4, IL27, TRIM51BP,
TRIM49D2, LEUTX, IL1RN, SPHK1, CCRL2, TPRX1, SLC38A9, MMP14, CCNA1, ICAM1, UBE2C, ANGPTL4, IER5, PRAMEF26, BCL2A1, PRAMEF18, EMILIN1, CKS2, ITGA5, PRAMEF1, TRIM49D1, TNFAIP6, PIM3, FAM90A27P, TRIM51CP,
TRIM51, BGN, MBD3L5, ENG, SLAMF7, RCN3, HNRNPCL3, ZNF735, KLF18, GADD45A, NID1, PLXND1, CXCL8, SSU72L6, DRAM1, CD40, MSC, FRG2EP, IL1B, COL4A2, TNF, DMRT2, A4GALT, DUXB, ANXA5,
SERPINH1, TICAM1, CXCL3, IL6, MMP2, FOXR1, TRIM51FP, BCL3, KMO, PRELID3BP4, DUSP5, ZC3H12A, ZNF581, ID3, MAFG, C1QC, PRAMEF27, PFKFB3, SERTAD3, IL36G, SMAD7, IGFBP4, PLK5, SERPINB2, UBTFL5,
PRAMEF34P, FER1L4, BHLHE40, IL38, CRISPLD2, CYGB, SOD2, ADAMTS4, CCNE1, ZSCAN5DP, IFITM10, NECTIN2, KLF17, TNFRSF10D, PI16, PPIF, KHDC1P1, SPSB1, HBEGF, CSRNP1, PCOLCE, LAMC3, ABCD1P5, TNIP3, DPPA2,
PTGS2, CLCF1, IGFBP7, LRRC32, DLC1, AKT1S1, HTRA3, ATF3, ADAMTS2, UPP1, ARFGAP1, GSC, ABTB2, PRELID2P1, RNF19B, KCNE4, PPP1R15A, THBD, C1DP4, PRKACG, COL6A2, IRAK2, LATS2, HNRNPCL1, RRAD,
GPR84, RASD1, CRABP2, LBX2, EFNA1, PPP1R15B, ZNF280A, KHDC1L, SLC2A6, TSKU, CD68, LAMB1, C1DP2, VN2R9P, BECN2, PPARD, ADORA2A, TRIM48, FOXC2, GEMIN8P4, CCL3L3, RHOB, NINJ1, BAG3, ID2,
FAM20C, NFATC4, SLC3A2, H2AX, CBX3P9, ZNF679, GSTO1, RIPK2, CD276, SCARF2, CFD, RFPL1, COL6A1, BMP1, GLA, OSGIN1, TSLP, KRTAP4-11, HEXIM1, IL1R1, FGF6, LTBR, UBTFL7, NRIP3, TRAJ55,
TRIM64, LAPTM4A, GATA6, ZNF296, CDKN1A, NFKB2, NFKBIE, OR10J3, CTSD, SOX15, NFKBIA, TGIF2P1, CCL3L1, NXF1, C1R, RFPL2, KLF4, FAM162B, AMPD3, CD151, PIGPP3, FAM43A, RHOC, HNRNPCL2, PNP,
H2AC10P, NAB2, SHC1, PCNPP3, FBLN2, FRG2B, HNRNPCL4, BAX, ECM1, SRC, METRNL, ZFP36, PRRX2, NIPAL4, ANKRD20A18P, MFAP4, RCC2P8, RRM2P2, TMEM119, CDC42EP2, PLOD1, ARL4D, IL7, MAPKAPK2, CRTAP
